# POU2AF1 (POU class 2 homeobox associating factor 1)

Organism: Homo sapiens
Source: ChEA3 tissue library, skin
Content: genes co-expressed with the factor in samples of this tissue

Co-expressed genes (300):
MROH7, HLA-V, KCNJ6, ZNF585B, MC2R, NDP, SRRM4, RP11-483E23.2, HOXB13, AC079753.4, BLK, TNR, FAM169BP, PLCXD3, BORCS8, AGO2, PDE10A, RP11-814E24.1, ARL10, GSG1L, RP11-578F21.4, GABRA2, LST1, FAM9A, IL17REL,
PCSK5, DISP2, STUM, SLC4A5, HMGB1P17, GNLY, SHANK1, PKNOX2, MECOM, NRN1, CSMD1, GRM2, ADAP1, TRBV2, DMRTC1, DLGAP3, ONECUT1, TTC7B, SHISAL2A, RP11-536C10.3, MYLK3, ATXN3, TARM1, RBM47, TRBV14,
SCN2B, KIR2DS3, CD300E, SEPTIN7P2, BTBD19, HLA-F, DBH, ADGRF2P, AC115115.4, SBK1, MUC6, SPOCK2, MUC3A, KRTAP21-4P, RASAL3, MAB21L3, CCL17, CABP1, PPIAL4G, ANKRD30BL, KCNK6, ZC3H11D, SIRPG, KSR2, CCR4,
CSTPP1, LSAMP, ZC3H12D, PGM5P2, NLRC5, TRGV4, IKZF3, MEIS2, FCN1, KIAA1328, AC019206.1, SHISA9, MTRFR, FUT7, ACOT11, NUPR1, AL023806.1, FGF13, FBXO15, TCF21, AC079248.1, SPN, KCNB1, CCDC88B, SZT2,
ZNF670-ZNF695, RNFT2, KLRD1, ZNF471, FCGR2C, TAC4, HK3, FMNL1, FAM228B, TIGIT, STK33, TCAF2, RP11-47I22.4, CTLA4, NLRC3, IL9R, TNFRSF4, ACSM2A, WTIP, ZNF831, ADAM32, MYORG, CCDC125, GAD2, MGAT4C,
CLEC4G, RP11-692E14.1, MCF2L2, PLCB2, FNIP2, ACAP1, ROCK1P1, TRBJ1-1, SCART1, LAT, NPIPB4, TTLL5, C4BPB, GOLGA6L2, HLA-DQA1, TRAV12-3, ALPK1, TOGARAM2, INO80C, MYO1F, REL, UBASH3A, GADL1, ITK, CD163,
AC009299.4, CYP3A5, TNFRSF1B, LILRB4, TTC34, IGSF9, CCDC141, CYTH4, APOL4, C12orf76, CFLAR, PSTPIP1, SLC12A5, TESPA1, TMCO5B, TMC8, INTU, CYP2C9, ADAMTSL3, HELB, SPINK9, TEX9, TRBV13, AKNA, PIK3R5,
SARDH, FCRL5, KYNU, TNFRSF18, ZNF445, GOLGA2P9, CYB5R4, SAMHD1, FGD2, MYO1G, LDLRAD4, ABCC9, CLN5, RPS6KA5, EFCAB12, REG1CP, ALOX15, KRT26, CMSS1, TPH2, PTPN7, CCDC30, GBP4, B4GALNT2, RP11-844G16.1,
ZNF19, NPAP1P6, XAF1, CCDC122, SCLY, CHST12, DDHD1, TBC1D10C, CYP46A1, UNC80, ERVW-1, CFAP69, S1PR4, EYA3, ZNF519, NEGR1, NOPCHAP1, SLFN12L, PDE3B, EFCAB3, TSPAN32, EFHC1, FCRL3, ITGAM, CIITA,
FLRT2, CARINH, PEAK1, MANSC4, ACSF3, C11orf21, ALOX5, CHFR, TSPY3, CLEC2D, AKR1B15, HNRNPA1P54, IL2RG, ITGB2, MZB1, SSTR2, L2HGDH, SLC2A5, SYNE3, KLHL6, TRAV35, IGFL4, ARHGAP45, RCSD1, ZNF506,
PRR21, CCDC90B, RNF125, SLCO2B1, PARP15, PSD4, KDELR1, OR2W1, UNC13D, TIGD1, RPAP2, OLA1P3, NCKAP1L, SIGLEC1, C20orf204, ELMO1, LILRB5, ATP10B, EPB41L4A, AC156455.2, RDH16, DOCK8, JAK3, ADGRG5, TPRXL,
ANKLE1, USP17L9P, CASP10, ARL17A, FRK, TRAF3IP3, PLEKHM1P1, NADSYN1, RTKN2, RPS6KL1, GOLGA2P5, P2RY8, PDP2, REXO1L1P, ARHGAP9, SPATA6L, CD99P1, ANKRD44, TPTEP1, MIPEPP2, TCF7, IL21R, STAB1, MIPOL1, ITGAX
